microRNA set: GTPase activating protein binding
Species: Homo sapiens
Database: miEAA, miRPathDB GO Molecular function mature

microRNAs (15):
- hsa-miR-138-5p
- hsa-miR-185-5p
- hsa-miR-193b-3p
- hsa-miR-196b-5p
- hsa-miR-199a-5p
- hsa-miR-200b-3p
- hsa-miR-200c-3p
- hsa-miR-23a-3p
- hsa-miR-320c
- hsa-miR-320d
- hsa-miR-451a
- hsa-miR-6731-5p
- hsa-miR-708-5p
- hsa-miR-8085
- hsa-miR-9-3p
